PMC2647628__F1
Homo sapiens, Harmonizome dataset PFOCR Pathway Figure Associations 2024

CATERPILLER (NLR) Family Members as Positive and Negative Regulators of Inflammatory Responses (Pathway Figure Optical Character Recognition, )

Study: PMC2647628
Link: https://pfocr.wikipathways.org/figures/PMC2647628__F1.html
Set type: pathway
Association: protein-pathway associations extracted from figures in published literature
Measurement: association by literature curation

Genes (8):
- CXCL12 (C-X-C motif chemokine ligand 12)
- CXCL13 (C-X-C motif chemokine ligand 13)
- CXCR4 (C-X-C motif chemokine receptor 4)
- IRAK1 (interleukin 1 receptor associated kinase 1)
- MYD88 (MYD88 innate immune signal transduction adaptor)
- RELA (RELA proto-oncogene, NF-kB subunit)
- RELB (RELB proto-oncogene, NF-kB subunit)
- TOLLIP (toll interacting protein)
